GO term: mitochondrial outer membrane fusion
Species: Sus scrofa
Database: Gene Ontology annotations
Description: The membrane organization process that joins two mitochondrial outer membranes to form a single membrane.
Identifier: GO:1990626
Synonyms: mitochondrion outer membrane fusion
Parent terms: is a outer mitochondrial membrane organization; part of mitochondrial fusion
Aspect: biological process
Evidence codes: IEA electronic annotation

Genes annotated directly (1):
- NME3 (NME/NM23 nucleoside diphosphate kinase 3): involved in, IEA
